Organism: Homo sapiens
Source: ChEA3 tissue library, breast
Content: genes co-expressed with the factor in samples of this tissue

Co-expressed genes (300):
TTF1, NEMF, ARL13B, PPIG, TGS1, NAA35, CWF19L2, MTF2, PRPF40A, ZNF644, RHOQP1, DNAJA1, ESF1, TRMT10C, CWC22, UPF3B, SLU7, PPP1R12A, RIOK1, ZNF148, MOSMO, NUFIP1, PAFAH1B2, DDX46, RLF,
PALS2, UPF2, KIF5B, PRMT9, MRPS31, RP11-631M6.2, ZNF502, ING2, CHD1, DARS1, PPP4R2, NOL8, FAM133DP, PLAA, GTF2F2, PWP1, CLSPN, FBXO33, SMC3, LRRFIP1, PBRM1, MAP7D3, RRAGC, NECTIN3, DHX29,
ABHD17B, RPF1, POLR1F, ANKRD20A1, WBP4, RPS15AP10, NBPF20, MCM8, PRPF18, MSH3, RP11-290O12.1, INTS13, DEK, HABP4, CHRAC1, SRP19, RP4-814D15.2, BARD1, USP48, PIN4, SCAPER, NDUFB6, HACD1, CWC15, DDX20,
TYW3, NOL7, CCDC25, METAP2, CSPP1, HMGB1P21, EXOSC3, ANKRD37, LCMT2, EPC2, TMF1, MTDH, HSF2, SNRPB2, NR3C1, LYAR, METTL14, UTP23, MALSU1, RPL37A, SLK, MPHOSPH10, DNAJC21, RPF2, SDAD1,
SNW1, NKAPD1, RTF1, CTC-554D6.1, SREK1IP1, PLEKHA3, HOMER1, GGNBP2, CASP8AP2, SMU1, CWC27, PRPF38B, RP11-449H3.3, CNNM2, CENPS, JMJD1C, DDX10, HMGB1P3, LARP1B, BCLAF1, EXOSC9, BAZ1A, TTC1, SYF2, SLITRK5,
NOP58, SRSF10, LARP7, RP11-484L7.1, EIF3A, ACBD3, HRH1, RBM34, RNF2, MYO10, SBNO1, ZNF654, EIF2S2, XRN2, UTP15, ZNF267, CCNE2, NAA15, UBLCP1, CTC-563A5.4, BRD7, CCDC15, RO60, RP11-354K4.1, FIP1L1,
EME1, AC133965.1, TUT7, FRG1, DND1, ZSWIM6, CUL2, EIF5B, MTMR9, KATNA1, LRRC69, DHX36, ZNF281, MIS18BP1, GLMN, CISD1, MED31, CKAP2L, TMX1, ABL2, OSTM1, RP11-345K20.2, VDAC1P8, BBX, RB1CC1,
PHIP, PUM3, SS18L2, ANKRD20A4P, ARL5A, ARID4A, PSIP1, LRIF1, KGD4, MESD, RNF20, SOX11, CREM, EIF5AL1, SNRNP27, SAR1A, SNRNP48, STAM, NKRF, IFT74, CATSPERH, ARID4B, PAK1IP1, UQCC5, SRP72,
MRPL50, POLR3GL, ZRSR2P1, PPIL4, PTER, MCUB, EIF3J, FAM149B1, CCDC43, NUP54, STK17A, HAUS6, SMC5, PAQR7, CAAP1, OTUD1, RBM25, NEK1, TAF13, TARS1, PPP2R5E, CD58, CNTRL, XAGE1B, DNAJC25,
USP42, KRR1, GPATCH11, UBE2R2, RPL21P44, STAG2, NUDCD2, DYNC1LI1, TRIT1, ATP6V1E2, BDP1, PTGDR2, SLITRK2, IFT57, MAN1A2, AP4M1, PSMD1, LTV1, RBMX2, CSNK1G3, RIF1, CIRSR, MACO1, CKAP2, C4orf46,
PHF20L1, SRFBP1, TOMM5, BAG2, NUCLEOLINP1, ADAM17, RAB3GAP1, PGM2L1, NDUFAF2, SNRPG, RP11-134F2.8, RAB11FIP2, B3GLCT, TCEAL9, GOLGA6L10, RP11-452N17.1, DYNC2I1, APC, EIF5A2, UQCRB, TCERG1, TIMM8B, PIBF1, CUL5, ARG2,
SPRTN, SMAP1, ARHGEF10, KIF15, RAB27A, NEUROD1, RPL34, FEZ2, CENPE, RP1-272E8.1, RP11-102M11.1, MIER1, STMN1, ZZZ3, NIP7, CCNH, CHRNE, CIP2A, ERCC6L2, DYNC1I2, DIS3, ZNF286A, ZMYM1, BRIX1, CFAP96

Transcription factor: TOPORS (TOP1 binding arginine/serine rich protein, E3 ubiquitin ligase)
